# ARMCX6

Organism: Homo sapiens
Source: miEAA, miRTarBase mature

microRNAs (23):
hsa-miR-1262 hsa-miR-1293 hsa-miR-2278 hsa-miR-3190-3p hsa-miR-338-5p hsa-miR-363-5p hsa-miR-3937 hsa-miR-4483 hsa-miR-4524b-3p hsa-miR-4701-3p hsa-miR-4754 hsa-miR-5197-3p hsa-miR-5585-3p hsa-miR-6077 hsa-miR-655-5p hsa-miR-6736-5p hsa-miR-6741-5p hsa-miR-6745 hsa-miR-6756-5p hsa-miR-6766-5p hsa-miR-6884-3p hsa-miR-7-5p hsa-miR-7151-5p
